Organism: Xenopus tropicalis
Source: Alliance of Genome Resources disease annotations
Evidence codes: IEA electronic annotation

Associated genes (1):
- hnf1a (HNF1 homeobox A): implicated via orthology, IEA based on HNF1A (Hsa)

Disease: familial hepatic adenoma
A hepatocellular adenoma characterized by highly vascularized liver adenomas that has material basis in homozygous or compound heterozygous mutation in the HNF1A gene on chromosome 12q24.31.
Identifier: DOID:0111366
Synonyms: familial hepatic adenomas; familial liver cell adenomas
Parent terms: is a autosomal recessive disease; is a hepatocellular adenoma
